# TG(18:1(9Z)/20:3n6/20:2n6)

Organism: Homo sapiens
Source: Harmonizome dataset HMDB Metabolites of Enzymes
Set type: metabolite
Association: protein-metabolite associations by manual literature curation
Measurement: association by literature curation

Genes (34):
APOA1 APOA4 APOA5 APOB APOC3 APOE CD36 CEL CES1 CETP CPT1A CPT1B CPT2 DGAT1 DGAT2 LIPA LIPC LIPE LIPF LIPG LPL MGLL MOGAT1 MOGAT2 MOGAT3
MTTP P4HB PLB1 PNLIP PNLIPRP1 PNLIPRP2 PNPLA3 PNPLA4 SLC27A1

Link: http://www.hmdb.ca/metabolites/HMDB50068
